GO term: gamma DNA polymerase complex
Species: Aspergillus nidulans FGSC A4
Database: Gene Ontology annotations
Description: A DNA polymerase complex consisting of a large subunit, responsible for the catalytic activities, and a small accessory subunit. Functions in the replication and repair of mitochondrial DNA.
Identifier: GO:0005760
Parent terms: is a DNA polymerase complex; is a mitochondrial protein-containing complex; part of mitochondrial matrix
Aspect: cellular component
Evidence codes: IBA biological aspect of ancestor; IEA electronic annotation

Genes annotated directly (1):
- ANIA_00040 (DNA-directed DNA polymerase gamma MIP1): part of, IBA; IEA
